Transcription factor: LMX1A (LIM homeobox transcription factor 1 alpha)
Species: Homo sapiens
Database: ChEA3 tissue library, colon
Content: genes co-expressed with the factor in samples of this tissue

Co-expressed genes (300):
RP11-131M6.1 RHOXF1P1 SYT9 NBPF6 RP11-810K23.10 RP11-810K23.7 SNX18P2 GLP1R OSTN BP-2171C21.2 RP11-17M15.4 KCNH7 AC092835.2 RP11-536C10.20 RP11-810K23.9 NF1P7 NPIPA2 MED15P1 BARHL2 MED28P7 NF1P4 NXPH1 THTPA SLC25A24P1 NBPF4
ETDB EPHA8 LRRC63 ERLEC1P1 HMGB1P35 LRATD2 RP11-111F5.5 MTATP6P16 ZNF512 RIMS4 RNF2P1 LIAT1 CDX2 RP11-12A20.13 SMR3B RP11-690I21.3 TEX21P NBPF5P TUB AC018804.6 RP3-465N24.5 HOXC12 SERTM2 CCDC196 TMEM183AP1
RP11-478C6.2 FBP2 NKX2-2 FAM27D1 RP11-141C7.5 PDXDC2P ZNF718 PGBD4P3 CCDC150P1 RP11-475I24.9 MTCO2P16 KNOP1P3 RP11-12A20.11 OR8T1P AC007228.8 CTD-2313N18.7 ABCB1 AC144568.4 AC073135.8 CICP6 KIF28P RAB28P5 RAB40AL CTXN2 ZBTB45P1
DCST1 RP11-433C9.3 TRGV1 GPR79P CEACAM20 GLUD1P6 FAM184A NFATC3 ENPP7P3 RP11-192I24.1 CTC-459F4.6 HMGN2P47 SULT1A3 GABARAPL3 AC131097.4 RNF126P1 CTC-295J13.3 RP11-15B24.3 MOXD2P LGALS9DP RP11-481L19.3 RP1-172N19.1 PTP4A1P6 RP11-551L14.8 RP11-403I13.9
DASS-23B5.1 GIMD1 RP11-157L3.6 ENPP7P7 TTC36 OR5BK1P ZNF883 UBE2Q2P11 HHATL SMIM35 RP11-73B2.6 DEFB109D FAM25BP RP11-885B4.2 RP11-369J21.13 DLGAP2 TRGV3 RPSAP41 CTD-2207L17.1 DEFB109B RP11-382B18.5 RP11-98L12.2 RP11-481L19.2 SPINK7 PFN1P4
DEFB131A RPL23AP53 RRN3P2 RP11-403I13.4 RP11-84A14.6 FAM25G PPP1R2P1 RP11-69H7.2 AC114737.3 KRTAP5-2 RFPL1 RP11-303G3.6 SPDYE18 NUP210P3 HCG22 AC025263.3 NIPA2P1 C3orf85 RP11-204M4.2 AC010642.2 RP11-262H14.11 AC009120.3 PTCHD3P1 OR52H2P RP3-511B24.5
OR2A1 CTC-250P20.2 AC090958.5 RP11-34H11.3 AC130709.1 RP11-119D9.4 IFITM4P CDRT15 CD99P1 PDZK1P1 AC213203.1 AC055876.1 PFN1P3 MISFA HMGN2P35 RP13-210D15.4 HSFY2 CYP4F24P CTB-161M19.2 RP11-477J21.2 AC016582.2 ZNF550 GPR61 FAM27B KCNK4
MRPL35P3 LINC02881 HMGN2P38 AP002884.2 RP11-576N17.3 HDC ENPP7P1 AC004381.8 ENPP7P2 MGAM2 RP11-343C2.7 XX-FW81066F1.2 ZFP92 PFN1P10 AP005242.1 NUPR2 RP11-248C1.3 ANTXRLP1 RP11-141C7.2 FADS2B CCDC179 OR6E1P ENSA RP13-210D15.9 CLDN34
ENPP7P4 KRTAP19-3 CTAG2 DEFB109A AC005779.2 BMS1P7 PZP2P RP11-403P17.5 NAA60 RP11-508N22.9 RP11-266K4.1 PARP4P3 ELAVL2 OR5AH1P NPPA GRIFIN CPLX3 ZNF705A RP11-834C11.7 PGA5 RP4-614O4.11 RP11-23J9.6 LA16C-60G3.8 GOLGA8M RPL13P6
ZNF839P1 C5orf67 RP11-1221G12.2 PDXDC1 RP11-157L3.10 PRSS51 PFN1P6 FLVCR2 SMIM31 ALG1L2 GLUD1P2 BPHL CSPG4P13 KRT89P FAM25A RP11-74M13.5 RP11-458D21.5 PLGLA PFN1P8 RP5-937E21.8 RPS21P4 RP11-553K23.2 RP11-231C14.6 CYP4A26P RP11-848G14.2
RBMY2EP AC007283.4 GTF2IP6 RP11-727A23.8 MT1CP CH17-478G19.2 MIPEPP3 RP11-440I14.4 SLC6A21P ST3GAL1P1 UOX RP11-586K12.13 FAM238A NOL12 RP11-214K3.25 RP11-346J10.2 HMGN2P27 RPS24P14 RP11-343C2.9 LILRP2 TRIM17 FAM90A2P AC007875.2 ZCCHC18 TDH
STRIP1 DGKK RPL23AP1 RP11-894J14.5 RP11-23J9.7 RP11-402G3.5 RP11-404P21.9 RP11-506K19.1 OR52V1P RP11-104G3.2 KDM8 CCL27 NPIPB1P RP11-123K3.4 RP11-113C12.4 CTD-2547E10.6 ACOT6 CR848007.2 CALR4P CADM3 RP11-474N8.9 ZNF705EP HMGB3P20 RP11-100G15.10 NUS1P2
